Organism: Homo sapiens
Source: Gene Ontology annotations
Aspect: biological process
Evidence codes: IEA electronic annotation; IMP mutant phenotype; ISS sequence or structural similarity; NAS non-traceable author statement

Genes annotated directly (4):
- NKX2-6 (NK2 homeobox 6): involved in, ISS; IEA
- NR0B1 (nuclear receptor subfamily 0 group B member 1): involved in, NAS PMID:15464421
- RAB3GAP1 (RAB3 GTPase activating protein catalytic subunit 1): involved in, IMP PMID:20512159
- SOX3 (SRY-box transcription factor 3): involved in, ISS

Genes annotated directly: involved in, IEA (8):
BLOC1S6, CTNNB1, NCOA1, GRIN3A, SRD5A2, SRD5A1, NKX2-1, UQCRQ

Further genes annotated to more specific terms (9):
- FOXB1 (forkhead box B1)
- HAP1 (huntingtin associated protein 1)
- NDNF (neuron derived neurotrophic factor)
- NRP1 (neuropilin 1)
- NRP2 (neuropilin 2)
- PLXNA1 (plexin A1)
- PLXNA3 (plexin A3)
- PRDM13 (PR/SET domain 13)
- SEMA3E (semaphorin 3E)

GO term: hypothalamus development
The progression of the hypothalamus region of the forebrain, from its initial formation to its mature state.
Identifier: GO:0021854
Parent terms: is a animal gross anatomical part developmental process; part of diencephalon development; part of limbic system development
Child terms with annotated genes: hypothalamus cell migration (7); hypothalamus cell differentiation (8)
